Relations of Saccharomyces cerevisiae NUF2 in curated interaction databases, through Pathway Commons

NUF2 interacts with CCR4 (BioGRID) [PMID 29158339]; CNN1 (IntAct/BioGRID) [PMID 22561346, 23334295]; DIA4 (BioGRID) [PMID 22875988]; DSN1 (IntAct/BioGRID) [PMID 14565975, 21107429, 22521787, 23334295, 23589891, 23636741 and 3 more]; FCP1 (BioGRID) [PMID 22875988]; MHP1 (BioGRID) [PMID 17634282]; MPD2 (BioGRID) [PMID 22875988]; NDC80 (IntAct/BioGRID) [PMID 11087867, 11179222, 11266451, 11283351, 11782438, 14565975 and 19 more]; NSL1 (IntAct) [PMID 23334295]; RAD50 (IntAct/BioGRID) [PMID 11087867]; SGO1 (BioGRID) [PMID 22875988]; SMC3 (IntAct/BioGRID) [PMID 11087867]; SMC4 (IntAct/BioGRID) [PMID 11087867]; SMC5 (BioGRID) [PMID 22875988]; SPC24 (IntAct/BioGRID) [PMID 11179222, 11266451, 12408861, 15371542, 15809444, 16429126 and 6 more]; SPC25 (IntAct/BioGRID) [PMID 11179222, 11266451, 15809444, 16429126, 16554755, 22875988 and 2 more]; SSA2 (IntAct) [PMID 19536198]; UBR2 (BioGRID) [PMID 23408894].
NUF2 is in a complex with NDC80 (IntAct) [PMID 12925767, 14681455, 15509863, 15661517]; SPC24 (IntAct) [PMID 12925767, 14681455, 15509863, 15661517]; SPC25 (IntAct) [PMID 12925767, 14681455, 15509863, 15661517].